Organism: Homo sapiens
Source: Enrichr library Rummagene kinases
Set type: gene sets mined from supplementary tables of open-access papers
Resource: https://rummagene.com/

Genes (36):
- A1CF (APOBEC1 complementation factor)
- AKR1B10 (aldo-keto reductase family 1 member B10)
- AKR1B15 (aldo-keto reductase family 1 member B15)
- CAD (carbamoyl-phosphate synthetase 2, aspartate transcarbamylase, and dihydroorotase)
- CNIH4 (cornichon family member 4)
- CSE1L (chromosome segregation 1 like)
- DDX5 (DEAD-box helicase 5)
- EWSR1 (EWS RNA binding protein 1)
- FAM184A (family with sequence similarity 184 member A)
- FASN (fatty acid synthase)
- G3BP2 (G3BP stress granule assembly factor 2)
- HHIPL2 (HHIP like 2)
- HNRNPA1 (heterogeneous nuclear ribonucleoprotein A1)
- HNRNPA1L2 (heterogeneous nuclear ribonucleoprotein A1 like 2)
- HNRNPA1L3 (heterogeneous nuclear ribonucleoprotein A1 like 3)
- HNRNPA3 (heterogeneous nuclear ribonucleoprotein A3)
- HNRNPH3 (heterogeneous nuclear ribonucleoprotein H3)
- KCNK6 (potassium two pore domain channel subfamily K member 6)
- MATR3 (matrin 3)
- MB (myoglobin)
- MOB4 (MOB family member 4, phocein)
- PDCD10 (programmed cell death 10)
- PDCD6IP (programmed cell death 6 interacting protein)
- PPP2CA (protein phosphatase 2 catalytic subunit alpha)
- PPP2R1A (protein phosphatase 2 scaffold subunit Aalpha)
- PPP2R1B (protein phosphatase 2 scaffold subunit Abeta)
- SHOC1 (shortage in chiasmata 1)
- SLMAP (sarcolemma associated protein)
- STK24 (serine/threonine kinase 24)
- STRIP1 (striatin interacting protein 1)
- STRN (striatin)
- STRN3 (striatin 3)
- STRN4 (striatin 4)
- SYNCRIP (synaptotagmin binding cytoplasmic RNA interacting protein)
- TAOK2 (TAO kinase 2)
- TG (thyroglobulin)

Gene list: PMC3568013-1471-2105-13-128-S6.xls-STK24-Unnamed 15 STK24
Study: PMC3568013
